# ammonium chemotaxis defective

Organism: Caenorhabditis elegans
Source: WormBase phenotype annotations

Failure to execute the characteristic response to ammonium compared to control animals.

Genes whose perturbation gives this phenotype (3):
- osm-3 (Osmotic avoidance abnormal protein 3): (allele) WBPaper00031959
- tax-4 (Cyclic nucleotide-gated channel): (allele) WBPaper00031959
- tax-2 (Cyclic nucleotide-binding domain-containing protein): (allele) WBPaper00031959

Identifier: WBPhenotype:0001738
Parent terms: is a positive chemotaxis defective
